nuclear pre-replicative complex
Candida albicans SC5314, Gene Ontology annotations

A protein-DNA complex assembled at eukaryotic DNA replication origins during late mitosis and G1, allowing the origin to become competent, or 'licensed', for replication. The complex normally includes the origin recognition complex (ORC), Cdc6, Cdt1 and the MiniChromosome Maintenance (Mcm2-7) proteins.

Identifier: GO:0005656
Synonyms: eukaryotic pre-replicative complex
Parent terms: is a pre-replicative complex; is a nuclear protein-containing complex; part of nucleoplasm
Aspect: cellular component
Evidence codes: IBA biological aspect of ancestor

Genes annotated directly (2):
- IPI3: part of, IBA
- ORC3 (origin recognition complex subunit 3): part of, IBA
